familial hypobetalipoproteinemia 1
Rattus norvegicus, Rat Genome Database disease ontology annotations

A hypobetalipoproteinemia that has material basis in mutation in the APOB gene on chromosome 2p24.

Identifier: DOID:0111062
Synonyms: Abetalipoproteinemia, Normotriglyceridemic, Steinbert Type; Acanthocytosis with Hypobetalipoproteinemia; Apolipoprotein B Deficiencies; Apolipoprotein B Deficiency; Apolipoprotein B Deficiency Disease; Familial Hypobetalipoproteinemia, Apolipoprotein B
Parent terms: is a hypobetalipoproteinemia
Evidence codes: ISO sequence orthology

Genes annotated directly (2):
- Apob (apolipoprotein B): ISO from CTD; ISO from OMIM; ISO from ClinVar PMID:10208479; 3 more
- Mttp (microsomal triglyceride transfer protein): ISO from ClinVar PMID:10446076; ISO from ClinVar PMID:25741868
